Organism: Homo sapiens
Source: Probes & Drugs

Targets (8):
- CSNK1A1 (casein kinase 1 alpha 1): biochemical pActivity 6.3
- CSNK1D (casein kinase 1 delta): biochemical pActivity 7.6
- EGFR (epidermal growth factor receptor): biochemical pActivity 7.08
- LCK (LCK proto-oncogene, Src family tyrosine kinase): biochemical pActivity 7.75
- MAPK11 (mitogen-activated protein kinase 11): biochemical pActivity 7.36
- MAPK14 (mitogen-activated protein kinase 14): biochemical pActivity 7.36
- MAPK9 (mitogen-activated protein kinase 9): biochemical pActivity 8.3
- PRKCA (protein kinase C alpha): biochemical pActivity 7.08

Compound: SB 239063
